GO0001669 acrosomal vesicle
Mus musculus, miEAA, miRWalk GO mature

microRNAs (20):
mmu-miR-125b-5p, mmu-miR-29b-3p, mmu-miR-19b-3p, mmu-miR-340-5p, mmu-miR-136-5p, mmu-miR-494-3p, mmu-miR-362-5p, mmu-miR-34a-5p, mmu-let-7b-5p, mmu-miR-324-3p, mmu-miR-26a-5p, mmu-miR-541-5p, mmu-miR-149-5p, mmu-miR-222-3p, mmu-miR-146a-5p, mmu-miR-124-3p, mmu-miR-223-3p, mmu-miR-17-5p, mmu-miR-190a-5p, mmu-miR-221-3p
